Organism: Homo sapiens
Source: Enrichr library Rummagene signatures
Set type: gene sets mined from supplementary tables of open-access papers
Resource: https://rummagene.com/

Labelled up (88):
- ABCD2 (ATP binding cassette subfamily D member 2)
- ADAM12 (ADAM metallopeptidase domain 12)
- ANTXR1 (ANTXR cell adhesion molecule 1)
- AP1S2 (adaptor related protein complex 1 subunit sigma 2)
- CACNA2D1 (calcium voltage-gated channel auxiliary subunit alpha2delta 1)
- CACNG2 (calcium voltage-gated channel auxiliary subunit gamma 2)
- CACNG3 (calcium voltage-gated channel auxiliary subunit gamma 3)
- CALR (calreticulin)
- CCND1 (cyclin D1)
- CD99 (CD99 molecule (Xg blood group))
- CHL1 (cell adhesion molecule L1 like)
- CHRM3 (cholinergic receptor muscarinic 3)
- CIP2A (cellular inhibitor of PP2A)
- CKAP2 (cytoskeleton associated protein 2)
- CLIC4 (CLIC family member 4)
- COLEC12 (collectin subfamily member 12)
- CRISPLD1 (cysteine rich secretory protein LCCL domain containing 1)
- CSPG5 (chondroitin sulfate proteoglycan 5)
- CXCR4 (C-X-C motif chemokine receptor 4)
- DAB2 (DAB adaptor protein 2)
- DHFR (dihydrofolate reductase)
- DHFR2 (dihydrofolate reductase 2)
- DHRS3 (dehydrogenase/reductase 3)
- DRP2 (dystrophin related protein 2)
- ENC1 (ectodermal-neural cortex 1)
- ENOX2 (ecto-NOX disulfide-thiol exchanger 2)
- EPHA5 (EPH receptor A5)
- ETNK1 (ethanolamine kinase 1)
- FAM114A1 (family with sequence similarity 114 member A1)
- FAT1 (FAT atypical cadherin 1)
- FMN2 (formin 2)
- FREM3 (FRAS1 related extracellular matrix 3)
- GAB1 (GRB2 associated binding protein 1)
- GABRE (gamma-aminobutyric acid type A receptor subunit epsilon)
- GOPC (golgi associated PDZ and coiled-coil motif containing)
- GPM6B (glycoprotein M6B)
- HMGN3 (high mobility group nucleosomal binding domain 3)
- HSPB8 (heat shock protein family B (small) member 8)
- IGFBP2 (insulin like growth factor binding protein 2)
- INPP5F (inositol polyphosphate-5-phosphatase F)
- INSYN2B (inhibitory synaptic factor family member 2B)
- IRS1 (insulin receptor substrate 1)
- ITGB5 (integrin subunit beta 5)
- JAM2 (junctional adhesion molecule 2)
- KCNN3 (potassium calcium-activated channel subfamily N member 3)
- KLF12 (KLF transcription factor 12)
- LAMB1 (laminin subunit beta 1)
- LAPTM4B (lysosomal protein transmembrane 4 beta)
- LYPD6 (LY6/PLAUR domain containing 6)
- MARCHF3 (membrane associated ring-CH-type finger 3)
- MATN2 (matrilin 2)
- MCM4 (minichromosome maintenance complex component 4)
- MEST (mesoderm specific transcript)
- MN1 (MN1 proto-oncogene, transcriptional regulator)
- MSRB3 (methionine sulfoxide reductase B3)
- NFE2L2 (NFE2 like bZIP transcription factor 2)
- NTRK2 (neurotrophic receptor tyrosine kinase 2)
- OLFML2B (olfactomedin like 2B)
- PCDHA6 (protocadherin alpha 6)
- PCDHA8 (protocadherin alpha 8)
- PDCD4 (programmed cell death 4)
- PDE4D (phosphodiesterase 4D)
- PDIA6 (protein disulfide isomerase family A member 6)
- PIPOX (pipecolic acid and sarcosine oxidase)
- PLPP3 (phospholipid phosphatase 3)
- PNRC1 (proline rich nuclear receptor coactivator 1)
- PRR11 (proline rich 11)
- PSAT1 (phosphoserine aminotransferase 1)
- PTPN13 (protein tyrosine phosphatase non-receptor type 13)
- PTPRZ1 (protein tyrosine phosphatase receptor type Z1)
- SACK1D (scaffolding CK1 anchoring protein D)
- SEMA5A (semaphorin 5A)
- SERPINH1 (serpin family H member 1)
- SHROOM3 (shroom family member 3)
- SLC22A23 (solute carrier family 22 member 23)
- SPATS2L (spermatogenesis associated serine rich 2 like)
- SPON1 (spondin 1)
- SPRED1 (sprouty related EVH1 domain containing 1)
- ST8SIA6 (ST8 alpha-N-acetyl-neuraminide alpha-2,8-sialyltransferase 6)
- TAGLN2 (transgelin 2)
- TEAD1 (TEA domain transcription factor 1)
- TGFB2 (transforming growth factor beta 2)
- TRPC4 (transient receptor potential cation channel subfamily C member 4)
- VCL (vinculin)
- ZNF22 (zinc finger protein 22)
- ZNF280D (zinc finger protein 280D)
- ZNF585A (zinc finger protein 585A)
- ZNF585B (zinc finger protein 585B)

Gene list: PMC7847443-401 2020 2252 MOESM2 ESM.xlsx-Sig UP-gene
Study: PMC7847443
